# GDP-fucose import into Golgi lumen

Organism: Rattus norvegicus
Source: Gene Ontology annotations
Aspect: biological process
Evidence codes: ISO sequence orthology

The directed movement of GDP-fucose into the Golgi lumen. GDP-fucose is a substance composed of fucose in glycosidic linkage with guanosine diphosphate.

Genes annotated directly (1):
- Slc35c1 (solute carrier family 35 member C1): involved in, ISO

Identifier: GO:0036085
Synonyms: GDP-fucose import into Golgi; GDP-fucose transport across Golgi membrane; GDP-fucose transport into Golgi lumen
Parent terms: is a GDP-fucose transmembrane transport; is a cytosol to Golgi apparatus transport
